histone H3K36 dimethyltransferase activity
Schizosaccharomyces pombe, Gene Ontology annotations

Catalysis of the reaction: L-lysyl36-[histone H3] + 2 S-adenosyl-L-methionine = 2 H+ + N6,N6-dimethyl-L-lysyl36-[histone H3] + 2 S-adenosyl-L-homocysteine. This reaction is the successive addition of two methyl groups to the lysine residue at position 36 of histone H3, producing histone H3K36me2.

Identifier: GO:0140954
Synonyms: histone H3K36 dimethylase activity; histone H3K36 mono/dimethylase activity; histone lysine N-dimethyltransferase activity (H3-K36 specific)
Parent terms: is a histone H3K36 methyltransferase activity
Aspect: molecular function
Evidence codes: EXP inferred from experiment; IDA direct assay

Genes annotated directly (1):
- set2 (histone lysine H3-K36 methyltransferase Set2): enables, EXP (has input hht1; part of transcription elongation-coupled chromatin remodeling) PMID:16087749; IDA (has input hht3; part of transcription elongation-coupled chromatin remodeling) PMID:16087749; IDA (has input hht2; part of transcription elongation-coupled chromatin remodeling) PMID:16087749
